# negative regulation of cell growth

Organism: Schizosaccharomyces pombe
Source: Gene Ontology annotations
Aspect: biological process
Evidence codes: IGI genetic interaction

Any process that stops, prevents, or reduces the frequency, rate, extent or direction of cell growth.

Genes annotated directly (1):
- cap1 (adenylyl cyclase-associated protein Cap1): involved in, IGI with UniProtKB:O43125 PMID:26542710

Further genes annotated to more specific terms (1):
- dma1 (mitotic spindle checkpoint ubiquitin ligase Dma1)

Identifier: GO:0030308
Synonyms: down regulation of cell growth; down-regulation of cell growth; downregulation of cell growth
Parent terms: is a regulation of cell growth; is a negative regulation of growth; is a negative regulation of cellular process
Regulates: negatively regulates cell growth
Child terms with annotated genes: negative regulation of unidimensional cell growth (1)
